Organism: Bos taurus
Source: Gene Ontology annotations
Aspect: biological process
Evidence codes: IBA biological aspect of ancestor; IEA electronic annotation; ISS sequence or structural similarity

Genes annotated directly (5):
- RAPGEF2 (Rap guanine nucleotide exchange factor 2): involved in, ISS
- RAP1A (RAP1A, member of RAS oncogene family): involved in, ISS; IEA
- RAP1B (RAP1B, member of RAS oncogene family): involved in, ISS; IEA
- ROCK1 (Rho associated coiled-coil containing protein kinase 1): involved in, IBA
- ROCK2 (Rho associated coiled-coil containing protein kinase 2): involved in, IBA

Further genes annotated to more specific terms (123):
- EPHB2 (EPH receptor B2)
- ASIC2 (acid sensing ion channel subunit 2)
- EPHA7 (EPH receptor A7)
- MYOC (myocilin)
- RAC1 (Rac family small GTPase 1)
- NPHP4 (nephrocystin 4)
- PTPRJ (protein tyrosine phosphatase receptor type J)
- GHRL (ghrelin and obestatin prepropeptide)
- SLITRK5 (SLIT and NTRK like family member 5)
- NEGR1 (neuronal growth regulator 1)
- NTNG2 (netrin G2)
- NRP1 (neuropilin 1)
- KDR (kinase insert domain receptor)
- ARHGEF15 (Rho guanine nucleotide exchange factor 15)
- CLSTN3 (calsyntenin 3)
- EPHB1 (EPH receptor B1)
- CUX2 (cut like homeobox 2)
- SRGAP2 (SLIT-ROBO Rho GTPase activating protein 2)
- WNT4 (Wnt family member 4)
- GPM6B (glycoprotein M6B)
- LOC112445824 (SLIT and NTRK-like protein 4)
- COL16A1 (collagen type XVI alpha 1 chain)
- LRP4 (LDL receptor related protein 4)
- IGLON5 (IgLON family member 5)
- LRFN5 (leucine rich repeat and fibronectin type III domain containing 5)
- CBLN1 (cerebellin 1 precursor)
- SLITRK2 (SLIT and NTRK like family member 2)
- IL1RAPL2 (interleukin 1 receptor accessory protein like 2)
- SNAI1 (snail family transcriptional repressor 1)
- LRRC4B (leucine rich repeat containing 4B)
- CARMIL3 (capping protein regulator and myosin 1 linker 3)
- OGT (O-linked N-acetylglucosamine (GlcNAc) transferase)
- SLITRK1 (SLIT and NTRK like family member 1)
- ANKRD28 (ankyrin repeat domain 28)
- GPC4 (glypican 4)
- PPM1F (protein phosphatase, Mg2+/Mn2+ dependent 1F)
- SNCA (synuclein alpha)
- EPHA3 (EPH receptor A3)
- VSTM5 (V-set and transmembrane domain containing 5)
- SRGAP3 (SLIT-ROBO Rho GTPase activating protein 3)
- PPP1R9B (protein phosphatase 1 regulatory subunit 9B)
- OSBPL3 (oxysterol binding protein like 3)
- GDF2 (growth differentiation factor 2)
- LHFPL4 (LHFPL tetraspan subfamily member 4)
- S100A10 (S100 calcium binding protein A10)
- LIN7B (lin-7 homolog B, crumbs cell polarity complex component)
- THY1 (Thy-1 cell surface antigen)
- SLITRK4 (SLIT and NTRK like family member 4)
- RHOD (ras homolog family member D)
- PRKACA (protein kinase cAMP-activated catalytic subunit alpha)
- IL1RAP (interleukin 1 receptor accessory protein)
- LDB1 (LIM domain binding 1)
- MAP1B (microtubule associated protein 1B)
- TEK (TEK receptor tyrosine kinase)
- ICAM5 (intercellular adhesion molecule 5)
- NTN1 (netrin 1)
- RNF7 (ring finger protein 7)
- CNTNAP2 (contactin associated protein 2)
- PDZD11 (PDZ domain containing 11)
- PTPRS (protein tyrosine phosphatase receptor type S)
- DOCK10 (dedicator of cytokinesis 10)
- PHLDB2 (pleckstrin homology like domain family B member 2)
- SDC2 (syndecan 2)
- IL17A (interleukin 17A)
- UBE3B (ubiquitin protein ligase E3B)
- F11R (F11 receptor)
- RTN4 (reticulon 4)
- VEGFA (vascular endothelial growth factor A)
- ACTG1 (actin gamma 1)
- S1PR2 (sphingosine-1-phosphate receptor 2)
- MDGA1 (MAM domain containing glycosylphosphatidylinositol anchor 1)
- SRPX2 (sushi repeat containing protein X-linked 2)
- NAE1 (NEDD8 activating enzyme E1 subunit 1)
- NTM (neurotrimin)
- LIN7A (lin-7 homolog A, crumbs cell polarity complex component)
- GRID2 (glutamate ionotropic receptor delta type subunit 2)
- PTPN13 (protein tyrosine phosphatase non-receptor type 13)
- MACF1 (microtubule actin crosslinking factor 1)
- CASKIN1 (CASK interacting protein 1)
- HRG (histidine rich glycoprotein)
- SYNDIG1 (synapse differentiation inducing 1)
- HTR4 (5-hydroxytryptamine receptor 4)
- SEMA4D (semaphorin 4D)
- CRTAC1 (cartilage acidic protein 1)
- APOD (apolipoprotein D)
- LIN7C (lin-7 homolog C, crumbs cell polarity complex component)
- SETD5 (SET domain containing 5)
- EIF4G1 (eukaryotic translation initiation factor 4 gamma 1)
- SLITRK3 (SLIT and NTRK like family member 3)
- GNA13 (G protein subunit alpha 13)
- PRICKLE1 (prickle planar cell polarity protein 1)
- CRMP1 (collapsin response mediator protein 1)
- ITGB1BP1 (integrin subunit beta 1 binding protein 1)
- DCX (doublecortin)
- CYFIP2 (cytoplasmic FMR1 interacting protein 2)
- DLC1 (DLC1 Rho GTPase activating protein)
- SLITRK6 (SLIT and NTRK like family member 6)
- GREM1 (gremlin 1, DAN family BMP antagonist)
- EFNA5 (ephrin A5)
- WNT5A (Wnt family member 5A)
- LRFN4 (leucine rich repeat and fibronectin type III domain containing 4)
- CCDC141 (coiled-coil domain containing 141)
- MARK1 (microtubule affinity regulating kinase 1)
- PEAK1 (pseudopodium enriched atypical kinase 1)
- SFRP1 (secreted frizzled related protein 1)
- PRKCH (protein kinase C eta)
- IRX3 (iroquois homeobox 3)
- ACVRL1 (activin A receptor like type 1)
- ACE (angiotensin I converting enzyme)
- OPCML (opioid binding protein/cell adhesion molecule like)
- SRGAP1 (SLIT-ROBO Rho GTPase activating protein 1)
- LRRTM3 (leucine rich repeat transmembrane neuronal 3)
- RAP2A (RAP2A, member of RAS oncogene family)
- ABL1 (ABL proto-oncogene 1, non-receptor tyrosine kinase)
- DUSP3 (dual specificity phosphatase 3)
- IL1B (interleukin 1 beta)
- NPHP1 (nephrocystin 1)
- DLG5 (discs large MAGUK scaffold protein 5)
- SNAI2 (snail family transcriptional repressor 2)
- PTK2B (protein tyrosine kinase 2 beta)
- DMTN (dematin actin binding protein)
- NECTIN3 (nectin cell adhesion molecule 3)
- SEMA4A (semaphorin 4A)

GO term: regulation of cell junction assembly
Any process that modulates the frequency, rate or extent of cell junction assembly.
Identifier: GO:1901888
Parent terms: is a regulation of cellular component biogenesis; is a regulation of cellular component organization
Regulates: regulates cell junction assembly
Child terms with annotated genes: regulation of synapse assembly (78); regulation of cell-substrate junction assembly (35); negative regulation of cell junction assembly (15); positive regulation of cell junction assembly (47); regulation of gap junction assembly (4); regulation of bicellular tight junction assembly (12)
